# xanthinuria type II

Organism: Mus musculus
Source: Rat Genome Database disease ontology annotations
Evidence codes: IAGP association of genotype and phenotype; ISO sequence orthology

A xanthinuria characterized by deficiency of xanthine dehydrogenase and aldehyde oxidase that has material basis in homozygous or compound heterozygous mutation in the MOCOS gene on chromosome 18q12.

Genes annotated directly (3):
- Xdh (xanthine dehydrogenase): ISO from ClinVar PMID:10844591
- Tsc2 (TSC complex subunit 2): ISO from ClinVar PMID:25741868
- Mocos (molybdenum cofactor sulfurase): IAGP from MouseDO; ISO from OMIM; ISO from ClinVar PMID:11302742; 1 more

Identifier: DOID:0070453
Synonyms: combined deficiency of xanthine dehydrogenase and aldehyde oxidase; MOCOS-RELATED CONDITION; XAN2; xanthinuria type 2
Parent terms: is a xanthinuria
